# Non-classical monocyte, Bone marrow

Organism: Mus musculus
Source: CellMarker 2.0
Tissue: Bone marrow
Condition: normal

Marker genes (1):
- Cx3cr1 (C-X3-C motif chemokine receptor 1): review (PMID 31402908)

Cell Ontology: CL:0000875
Papers: Tuning the Tumor Myeloid Microenvironment to Fight Cancer. Frontiers in immunology 2019 (PMID 31402908)
